Actinopolyspora mzabensis: curated Gene Ontology annotations
Source: UniProt-GOA
Evidence codes: EXP inferred from experiment

adenosyl-fluoride synthase activity (molecular function, GO:0033846)
- SAMN04487820_1174 (Fluorinase): enables, EXP PMID:31589919
